# paclitaxel

Organism: Homo sapiens
Source: Harmonizome dataset GeneRIF Biological Term Annotations
Set type: biological term
Association: gene-biological term associations from literature-supported statements describing functions of genes
Measurement: association by literature curation

A tetracyclic diterpenoid isolated originally from the bark of the Pacific yew tree, Taxus brevifolia. It is a mitotic inhibitor used in cancer chemotherapy. Note that the use of the former generic name 'taxol' is now limited, as Taxol is a registered trade mark. (Chemical Entities of Biological Interest Ontology, CHEBI_45863)

Genes (141):
- E2F3 (E2F transcription factor 3)
- BRCA1 (BRCA1 DNA repair associated)
- MIR375 (microRNA 375)
- GTSE1 (G2 and S-phase expressed 1)
- MIR106A (microRNA 106a)
- MIR30A (microRNA 30a)
- NAT2 (N-acetyltransferase 2)
- CASP8 (caspase 8)
- BUB1B (BUB1 mitotic checkpoint serine/threonine kinase B)
- GSK3A (glycogen synthase kinase 3 alpha)
- SLCO1B1 (solute carrier organic anion transporter family member 1B1)
- RPS6KB1 (ribosomal protein S6 kinase B1)
- BECN1 (beclin 1)
- TUBB1 (tubulin beta 1 class VI)
- ABCB1 (ATP binding cassette subfamily B member 1)
- TNS4 (tensin 4)
- MIR591 (microRNA 591)
- CHFR (checkpoint with forkhead and ring finger domains)
- PPIA (peptidylprolyl isomerase A)
- HIF1A (hypoxia inducible factor 1 subunit alpha)
- MAPK8 (mitogen-activated protein kinase 8)
- SLCO1B3 (solute carrier organic anion transporter family member 1B3)
- TUBB2A (tubulin beta 2A class IIa)
- CYP2C8 (cytochrome P450 family 2 subfamily C member 8)
- BAK1 (BCL2 antagonist/killer 1)
- MIR17 (microRNA 17)
- ANXA4 (annexin A4)
- STAT3 (signal transducer and activator of transcription 3)
- SLPI (secretory leukocyte peptidase inhibitor)
- MAD2L1 (mitotic arrest deficient 2 like 1)
- NACC1 (nucleus accumbens associated 1)
- GDI1 (GDP dissociation inhibitor 1)
- PRKAA1 (protein kinase AMP-activated catalytic subunit alpha 1)
- F3 (coagulation factor III, tissue factor)
- MSLN (mesothelin)
- SIX1 (SIX homeobox 1)
- BCL2L1 (BCL2 like 1)
- CASP3 (caspase 3)
- ESR1 (estrogen receptor 1)
- KRT18 (keratin 18)
- SMOX (spermine oxidase)
- CCN2 (cellular communication network factor 2)
- CLIP1 (CAP-Gly domain containing linker protein 1)
- CD276 (CD276 molecule)
- SRC (SRC proto-oncogene, non-receptor tyrosine kinase)
- SAT1 (spermidine/spermine N1-acetyltransferase 1)
- BIRC5 (baculoviral IAP repeat containing 5)
- DNAJC15 (DnaJ heat shock protein family (Hsp40) member C15)
- LTB4R2 (leukotriene B4 receptor 2)
- SHH (sonic hedgehog signaling molecule)
- DIRAS3 (DIRAS family GTPase 3)
- PHB1 (prohibitin 1)
- CDKN1B (cyclin dependent kinase inhibitor 1B)
- HSF1 (heat shock transcription factor 1)
- EGR1 (early growth response 1)
- HTRA1 (HtrA serine peptidase 1)
- KRAS (KRas proto-oncogene, GTPase)
- HSPB2 (heat shock protein family B (small) member 2)
- BAD (BCL2 associated agonist of cell death)
- ABCB4 (ATP binding cassette subfamily B member 4)
- MYD88 (MYD88 innate immune signal transduction adaptor)
- E2F1 (E2F transcription factor 1)
- TUBB3 (tubulin beta 3 class III)
- LAMP2 (lysosome associated membrane protein 2)
- MIR148A (microRNA 148a)
- BUB1 (BUB1 mitotic checkpoint serine/threonine kinase)
- TYMP (thymidine phosphorylase)
- MIR367 (microRNA 367)
- CDKN1A (cyclin dependent kinase inhibitor 1A)
- MAPK1 (mitogen-activated protein kinase 1)
- CLU (clusterin)
- SLC22A1 (solute carrier family 22 member 1)
- FHIT (fragile histidine triad diadenosine triphosphatase)
- TP53 (tumor protein p53)
- EGFR (epidermal growth factor receptor)
- MAPK14 (mitogen-activated protein kinase 14)
- RELA (RELA proto-oncogene, NF-kB subunit)
- NAT1 (N-acetyltransferase 1)
- PDIA3 (protein disulfide isomerase family A member 3)
- PINX1 (PIN2 (TERF1) interacting telomerase inhibitor 1)
- RWDD3 (RWD domain containing 3)
- TIMP1 (TIMP metallopeptidase inhibitor 1)
- SFN (stratifin)
- MAPT (microtubule associated protein tau)
- ARHGDIA (Rho GDP dissociation inhibitor alpha)
- BCL2L11 (BCL2 like 11)
- BRCA2 (BRCA2 DNA repair associated)
- PADI2 (peptidyl arginine deiminase 2)
- UBE3A (ubiquitin protein ligase E3A)
- MET (MET proto-oncogene, receptor tyrosine kinase)
- STMN3 (stathmin 3)
- NEK2 (NIMA related kinase 2)
- TECTA (tectorin alpha)
- STAT5A (signal transducer and activator of transcription 5A)
- TYMS (thymidylate synthetase)
- IL2 (interleukin 2)
- ERCC1 (ERCC excision repair 1, endonuclease non-catalytic subunit)
- MIR34C (microRNA 34c)
- AKT1 (AKT serine/threonine kinase 1)
- TGFBI (transforming growth factor beta induced)
- MIR125B2 (microRNA 125b-2)
- PLK2 (polo like kinase 2)
- MMP9 (matrix metallopeptidase 9)
- SPAG5 (sperm associated antigen 5)
- SLCO1A2 (solute carrier organic anion transporter family member 1A2)
- GJB2 (gap junction protein beta 2)
- IL6 (interleukin 6)
- RAF1 (Raf-1 proto-oncogene, serine/threonine kinase)
- ERBB2 (erb-b2 receptor tyrosine kinase 2)
- ETS1 (ETS proto-oncogene 1, transcription factor)
- TACC3 (transforming acidic coiled-coil containing protein 3)
- MIR125B1 (microRNA 125b-1)
- BCL2 (BCL2 apoptosis regulator)
- SERPINB4 (serpin family B member 4)
- RSF1 (remodeling and spacing factor 1)
- CYP3A4 (cytochrome P450 family 3 subfamily A member 4)
- PRC1 (protein regulator of cytokinesis 1)
- DPP4 (dipeptidyl peptidase 4)
- GSTP1 (glutathione S-transferase pi 1)
- NINL (ninein like)
- IGFBP3 (insulin like growth factor binding protein 3)
- NFKB1 (nuclear factor kappa B subunit 1)
- IL12A (interleukin 12A)
- CYP1B1 (cytochrome P450 family 1 subfamily B member 1)
- CCNB2 (cyclin B2)
- NOTCH1 (notch receptor 1)
- SERPINB3 (serpin family B member 3)
- YBX1 (Y-box binding protein 1)
- PTK2 (protein tyrosine kinase 2)
- FOXO3 (forkhead box O3)
- ABCC10 (ATP binding cassette subfamily C member 10)
- CCNB1 (cyclin B1)
- TUBB (tubulin beta class I)
- RPS6KA5 (ribosomal protein S6 kinase A5)
- PTGS2 (prostaglandin-endoperoxide synthase 2)
- SPDEF (SAM pointed domain containing ETS transcription factor)
- GSK3B (glycogen synthase kinase 3 beta)
- DAXX (death domain associated protein)
- THBD (thrombomodulin)
- KIF11 (kinesin family member 11)
- HRAS (HRas proto-oncogene, GTPase)
